# Overlapping fingers

Organism: Homo sapiens
Source: DisGeNET, all sources
Class: Acquired Abnormality

Score 0.1 to 0.3 (26):
- CNTN1 (contactin 1)
- ATN1 (atrophin 1)
- EVC (EvC ciliary complex subunit 1)
- MECOM (MDS1 and EVI1 complex locus)
- FLNA (filamin A)
- MYBPC1 (myosin binding protein C1)
- MYH3 (myosin heavy chain 3)
- PI4KA (phosphatidylinositol 4-kinase alpha)
- TNNI2 (troponin I2, fast skeletal type)
- TNNT3 (troponin T3, fast skeletal type)
- TPM2 (tropomyosin 2)
- MOGS (mannosyl-oligosaccharide glucosidase)
- TMEM94 (transmembrane protein 94)
- EBP (EBP cholestenol delta-isomerase)
- BICD2 (BICD cargo adaptor 2)
- SETBP1 (SET binding protein 1)
- CHST11 (carbohydrate sulfotransferase 11)
- RLIM (ring finger protein, LIM domain interacting)
- MAGEL2 (MAGE family member L2)
- SAMD9 (sterile alpha motif domain containing 9)
- BLTP1 (bridge-like lipid transfer protein family member 1)
- NEK9 (NIMA related kinase 9)
- COG7 (component of oligomeric golgi complex 7)
- EVC2 (EvC ciliary complex subunit 2)
- NALCN (sodium leak channel, non-selective)
- CTU2 (cytosolic thiouridylase subunit 2)

Score below 0.1, mostly text-mined (1):
RAD51C

UMLS: C1446712
